Organism: Rattus norvegicus
Source: Alliance of Genome Resources disease annotations
Evidence codes: IEA electronic annotation

Associated genes (9):
- Cyb5r2 (cytochrome b5 reductase 2): implicated via orthology, IEA based on T05H4.4 (Cel)
- Cyb5r1 (cytochrome b5 reductase 1): implicated via orthology, IEA based on T05H4.4 (Cel)
- Hbb-b1 (hemoglobin, beta adult major chain): implicated via orthology, IEA based on HBB (Hsa)
- Cyb5r3 (cytochrome b5 reductase 3): implicated via orthology, IEA based on CYB5R3 (Hsa), T05H4.4 (Cel)
- Cyb5a (cytochrome b5 type A): implicated via orthology, IEA based on CYB5A (Hsa)
- Hbb-bt (hemoglobin, beta adult t chain): implicated via orthology, IEA based on HBB (Hsa)
- Hbbl1 (hemoglobin subunit beta like 1): implicated via orthology, IEA based on HBB (Hsa)
- Hba-a2 (hemoglobin alpha, adult chain 2): implicated via orthology, IEA based on HBA1 (Hsa)
- Hba-a1 (hemoglobin alpha, adult chain 1): implicated via orthology, IEA based on HBA1 (Hsa)

Disease: methemoglobinemia
The presence of methemoglobin in the blood, resulting in cyanosis. A small amount of methemoglobin is present in the blood normally, but injury or toxic agents convert a larger proportion of hemoglobin into methemoglobin, which does not function reversibly as an oxygen carrier. Methemoglobinemia may be due to a defect in the enzyme NADH methemoglobin reductase (an autosomal recessive trait) or to an abnormality in hemoglobin M (an autosomal dominant trait). (Dorland, 27th ed)
Identifier: DOID:10783
Synonyms: methemoglobinemias
Parent terms: is a hemoglobinopathy
Child terms with annotated genes: methemoglobinemia and ambiguous genitalia (1)
